chemical compound accumulation: increased (spermidine)
Saccharomyces cerevisiae S288C, Saccharomyces Genome Database phenotype annotations

Parent terms: is a chemical compound accumulation: increased

Genes whose perturbation gives this phenotype (4):
- ERG6 (sterol 24-C-methyltransferase): null, classical genetics, catechol (1.6mg/ml), 2.85-fold increase in the levels of spermidine in the null mutant compared to a 3.39-fold decrease i PMID:38450166
- OAZ1 (Oaz1p): null, classical genetics PMID:21303766
- PEP4 (proteinase A): overexpression, classical genetics, chronological aging due to nutrient limitation, reduction in the decline due to aging; overexpression of the Pep4p propeptide is sufficient PMID:21593793
- QDR3 (Qdr3p): null, classical genetics PMID:21148207
